Transcription factor: NKX3-1 (NK3 homeobox 1)
Species: Homo sapiens
Database: ChEA3 tissue library, innate immunity
Content: genes co-expressed with the factor in samples of this tissue

Co-expressed genes (300):
GPR132, IL27, IL7, TNFSF9, IL15RA, IL10, CLCF1, OXTR, ITPKC, TRAF3IP2, SSTR2, PTX3, RNF19B, IL15, OSR2, N4BP2L1, NOCT, ACOD1, PANX1, SOCS1, C11orf96, CCL4, CCL4L2, FOXF1, PML,
SHFL, CFHR3, PTGS2, ELOVL7, MAP3K8, TNIP3, DYRK3, ABTB2, GCH1, RND1, HELZ2, CGAS, TNFAIP3, MAMLD1, ACOX3, TNFAIP8, IL6, STAT4, RELA, IL1RN, RIPK1, FSD1L, ATP10A, ELK1, DNAJB6,
TRAF1, SPSB1, GCNT4, PHF11, TDRD7, TMEM63B, NOD1, PTGES3P1, TRIP10, BATF2, RHCG, ZBTB42, PRDM8, CCNJ, ARID5A, SLC25A28, HERC6, CDC42EP2, BLZF1, SLAMF7, ARL5B, NIPAL4, SLCO3A1, IFI44, PRPF3,
ERFE, RIGI, MASTL, DUSP2, RP11-726G1.1, APOL2, TNFAIP2, SOCS3, ZNRF2, DHX58, GBP2, PGM5, NECTIN2, SOD2, TICAM1, MGAM, PDGFRL, TMEM217, SLAMF1, DCP1A, ADA, PNPT1, ICAM1, ZNF277, GTF2B,
CYP7B1, CD40, FFAR3, TNF, GFPT2, ZC3H12A, RBM7, DLL4, PALM2AKAP2, TJP2, ISG20, ADRB2, RTP4, HDX, PTGIR, RDH14, PFKFB3, PTPN1, CD274, HS3ST3B1, SP140L, CTNNBL1, SSUH2, TP53INP2, ATF7IP2,
NCOA7, TRIM25, EHD1, TMEM106A, CR1L, ETV7, SMAD7, ADPRS, KLF5, HIVEP2, CA13, STRIP2, PELI1, GNRH2, PPP1R15B, ANKLE2, PNRC1, SLC41A2, DNAAF1, HCG4P11, CATSPERB, TNIP1, BCL3, ZC3HAV1, CDKN2B,
MEFV, CDCA4, PIM1, GBP1P1, NFKB2, PI4K2B, CMPK2, PRXL2C, ZNF200, WBP4, CSF3, RIPOR3, C1orf21, HAPLN3, SMIM3, KLF9, LACTB, TPBG, DDX60L, OASL, TMEM185B, ADORA2A, LRRC32, STK17A, PLEKHN1,
B4GALT5, FJX1, ANGPTL4, APOL1, TENT2, MMAA, IL1R1, BCL2A1, ABI1, IFIT5, TSLP, CFAP99, BAMBI, EZH2, CNP, ANTXR2, FAM186B, GRAMD2B, IFIH1, CEBPD, RNF122, BLACE, RBM17, FAM177A1, MFHAS1,
ZNFX1, TRADD, PPP3CC, RALGAPA1P1, GRAMD1A, WNT1, MICALL1, MX2, SBNO2, TRIM21, RHOU, AC009950.1, RPS6KC1, PRLR, EEF1AKMT3, NEURL3, PIM3, ZAN, TICAM2, APOL6, ATXN7L1, RP11-210H10__A.1, GGN, NBN, HES4,
RBBP8, GPRC5A, ACVR1B, DYNLT1, DRAM1, LCN6, CH17-472G23.4, CYRIA, SNAI1, IL10RA, HCAR2, STX5, CYP21A2, MOV10, LIMS2, NAMPT, PALS1, SYTL4, PLAGL1, GPR17, DLL1, RAPGEF2, RP11-705C15.2, CDC42EP4, PLA2G4A,
C3orf52, RP11-465B22.3, DCUN1D3, RP11-626A5.2, SAXO1, ZHX2, CCL3, STAT5A, SAV1, PARP14, RP1-47A17.1, RP11-234B24.6, LITAF, NDST2, ARFGAP3, OGFR, C2CD4B, WI2-1896O14.1, RIN2, PARP12, RBM43, PLSCR1, STARD5, CCL3L3, SPATA31E1,
PIGV, BIRC2, SCN1B, TRIM26, UBE2E1, CCDC117, TMEM62, GBP1, LSS, KISS1R, DDX52, EPSTI1, LCP2, HERC5, IL36RN, GTPBP1, CCL5, COL5A3, EXT1, RP2, TTC38, MRPS24, IL2RA, TIPARP, PXT1
